Organism: Xenopus laevis
Source: Xenbase phenotype annotations

Genes whose perturbation gives this phenotype (2):
- rmnd5a.S (required for meiotic nuclear division 5 homolog A S homeolog): morpholino injection PMID:35543155
- rmnd5a.L (required for meiotic nuclear division 5 homolog A L homeolog): morpholino injection PMID:35543155

Phenotype: abnormal neural tube
Abnormality of neural tube.
Identifier: XPO:0100136
Synonyms: abnormality of neural tube
